Organism: Homo sapiens
Source: Probes & Drugs

Targets (6):
- FTL (ferritin light chain): biochemical pActivity 4.6
- CYP3A4 (cytochrome P450 family 3 subfamily A member 4): biochemical pActivity 5.3
- MEN1 (menin 1): biochemical pActivity 4.45
- TDP1 (tyrosyl-DNA phosphodiesterase 1): biochemical pActivity 4.6
- KMT2A (lysine methyltransferase 2A): biochemical pActivity 4.45
- RORC (RAR related orphan receptor C): biochemical pActivity 4.45

Compound: EUGENYL BENZOAT
